# positive regulation of protein maturation

Organism: Mus musculus
Source: Gene Ontology annotations
Aspect: biological process
Evidence codes: IEA electronic annotation; ISO sequence orthology

Any process that activates or increases the frequency, rate or extent of protein maturation.

Genes annotated directly (1):
- Tfr2 (transferrin receptor 2): involved in, IEA; ISO

Further genes annotated to more specific terms (30):
- Gsk3b (glycogen synthase kinase 3 beta)
- Ctnnd1 (catenin delta 1)
- Spon1 (spondin 1, (f-spondin) extracellular matrix protein)
- Angptl8 (angiopoietin-like 8)
- S100a10 (S100 calcium binding protein A10 (calpactin))
- Bag2 (BCL2-associated athanogene 2)
- Tnp1 (transition protein 1)
- Fuz (fuzzy planar cell polarity protein)
- Plgrkt (plasminogen receptor, C-terminal lysine transmembrane protein)
- F12 (coagulation factor XII (Hageman factor))
- Hpn (hepsin)
- Hpse (heparanase)
- Ccbe1 (collagen and calcium binding EGF domains 1)
- Clec3b (C-type lectin domain family 3, member b)
- Src (src proto-oncogene, non-receptor tyrosine kinase)
- Meltf (melanotransferrin)
- Tnp2 (transition protein 2)
- Cntn2 (contactin 2)
- Mbl2 (mannose-binding lectin (protein C) 2)
- Timm17a (translocase of inner mitochondrial membrane 17a)
- Mmp14 (matrix metallopeptidase 14 (membrane-inserted))
- Anxa2 (annexin A2)
- Eno1 (enolase 1, alpha non-neuron)
- Sufu (SUFU negative regulator of hedgehog signaling)
- Gsn (gelsolin)
- Nkd2 (naked cuticle 2)
- Rhbdd1 (rhomboid domain containing 1)
- Myh9 (myosin, heavy polypeptide 9, non-muscle)
- Astl (astacin like metalloendopeptidase)
- Nlrc4 (NLR family, CARD domain containing 4)

Identifier: GO:1903319
Synonyms: up regulation of protein maturation; up-regulation of protein maturation; upregulation of protein maturation
Parent terms: is a positive regulation of gene expression; is a positive regulation of protein metabolic process; is a regulation of protein maturation
Regulates: positively regulates protein maturation
Child terms with annotated genes: positive regulation of protein processing (30)
